Organism: Homo sapiens
Source: DisGeNET, all sources
Class: Disease or Syndrome

Score 0.3 or more (2):
RAI1, FLCN

Score 0.1 to 0.3 (1):
- MPRIP (myosin phosphatase Rho interacting protein)

Score below 0.1, mostly text-mined (4):
PTLS, PMP22, TCF20, RASD1

Disease: Potocki-Lupski syndrome
UMLS: C2931246
